# CEP250-AS1

Organism: Homo sapiens
Source: Enrichr library lncHUB lncRNA Co-Expression
Set type: genes whose expression correlates most with the named gene across public RNA-seq samples
Resource: https://amp.pharm.mssm.edu/lnchub/

Genes (100):
ACAP1, ADA, AKNA, ARHGAP15, ARHGAP25, ARHGAP30, ARHGAP4, ARHGAP9, ARL11, ARRDC5, BIN2, BTK, C11orf21, CARMIL2, CBFA2T3, CD180, CD19, CD37, CEP250, CERKL, CLECL1, CNTRL, CORO1A, CXorf65, DEF6,
DOCK2, DOK3, EAF2, FAM78A, FERMT3, FMNL1, FUT7, GAB3, GCSAM, GMFG, GMIP, GPSM3, GRAP, GRK2, HCLS1, HCST, HSH2D, ICAM3, IKZF1, IL16, INPP5D, ITGAL, JAK3, KLHL6, LAIR1,
LAT2, LCP1, LIMD2, LYL1, MAP4K1, MFNG, MPHOSPH9, MYO1G, NCF1, NCF4, NCKAP1L, NFKBID, NLRC3, P2RX5, P2RY8, PARVG, PLEK, POU2F2, PTPN6, PTPN7, PTPRC, PTPRCAP, PVRIG, RAC2, RASAL3,
RASGRP2, RCSD1, RHOH, RNASEH2B, S1PR4, SASH3, SEPTIN1, SEPTIN6, SHISAL2A, SIT1, SNX20, SPN, STK4, TBC1D10C, TESPA1, TIPE2, TLR9, TMC8, TMEM131L, TRAF3IP3, TTC24, VAV1, WAS, WDFY4, ZC3H12D
